GO term: endoplasmic reticulum-Golgi intermediate compartment membrane
Species: Schizosaccharomyces pombe
Database: Gene Ontology annotations
Description: The lipid bilayer surrounding any of the compartments of the endoplasmic reticulum (ER)-Golgi intermediate compartment system.
Identifier: GO:0033116
Synonyms: ER-Golgi intermediate compartment membrane
Parent terms: is a bounding membrane of organelle; part of endoplasmic reticulum-Golgi intermediate compartment
Aspect: cellular component
Evidence codes: IBA biological aspect of ancestor; IEA electronic annotation

Genes annotated directly (3):
- vma21 (vacuolar H+-ATPase assembly protein Vma21): located in, IEA
- erv41 (COPII-coated vesicle-associated protein Erv41): located in, IEA
- nvj2 (uncharacterized protein): is active in, IBA
